facioscapulohumeral muscular dystrophy
Xenopus tropicalis, Alliance of Genome Resources disease annotations

An autosomal dominant degenerative muscle disease characterized by slowly progressive weakness of the muscles of the face, upper-arm, and shoulder girdle. The onset of symptoms usually occurs in the first or second decade of life. Affected individuals usually present with impairment of upper extremity elevation. This tends to be followed by facial weakness, primarily involving the orbicularis oris and orbicularis oculi muscles. (Neuromuscul Disord 1997;7(1):55-62; Adams et al., Principles of Neurology, 6th ed, p1420)

Identifier: DOID:11727
Synonyms: facioscapulohumeral atrophies; facioscapulohumeral atrophy; Facio-Scapulo-Humeral Dystrophy; facioscapulohumeral muscular dystrophies; Facioscapulohumeral Type Progressive Muscular Dystrophy; Facioscapuloperoneal Muscular Dystrophy
Parent terms: is a muscular dystrophy
Child terms with annotated genes: facioscapulohumeral muscular dystrophy 3 (1); facioscapulohumeral muscular dystrophy 2 (1)
Evidence codes: IEA electronic annotation

Associated genes (6):
- large1 (LARGE xylosyl- and glucuronyltransferase 1): implicated via orthology, IEA based on Large1 (Mmu)
- duxa (pituitary homeobox 3-like): implicated via orthology, IEA based on DUX4 (Hsa)
- slc25a4 (solute carrier family 25 member 4): marker via orthology, IEA based on SLC25A4 (Hsa) | implicated via orthology, IEA based on PET9 (Sce)
- slc25a5 (solute carrier family 25 member 5): implicated via orthology, IEA based on PET9 (Sce)
- fat1 (FAT atypical cadherin 1): implicated via orthology, IEA based on Fat1 (Mmu)
- frg1 (FSHD region gene 1): implicated via orthology, IEA based on FRG1 (Dme), frg-1 (Cel)

Further genes annotated to more specific terms (2):
smchd1, lrif1
